microRNA set: Irgm2
Species: Mus musculus
Database: miEAA, miRTarBase mature

microRNAs (11):
mmu-miR-1195, mmu-miR-1199-5p, mmu-miR-139-5p, mmu-miR-3082-5p, mmu-miR-3089-5p, mmu-miR-363-5p, mmu-miR-5135, mmu-miR-665-3p, mmu-miR-759, mmu-miR-804, mmu-miR-876-5p
